Class A/1 (Rhodopsin-like receptors)
Homo sapiens, miEAA, miRPathDB Reactome mature

microRNAs (1):
- hsa-miR-335-5p
